Organism: Homo sapiens
Source: Gene Ontology annotations
Aspect: biological process
Evidence codes: IBA biological aspect of ancestor; IDA direct assay; IMP mutant phenotype; NAS non-traceable author statement; TAS traceable author statement

Genes annotated directly (7):
- ANXA1 (annexin A1): involved in, IMP PMID:19625660
- C9orf72 (C9orf72-SMCR8 complex subunit): involved in, NAS PMID:29950492
- IL1RAPL1 (interleukin 1 receptor accessory protein like 1): involved in, IDA PMID:12783849; IBA
- SMCR8 (SMCR8-C9orf72 complex subunit): involved in, NAS PMID:29950492
- SNCA (synuclein alpha): involved in, IMP PMID:12239163
- STXBP6 (syntaxin binding protein 6): involved in, TAS PMID:15217342
- WDR41 (WD repeat domain 41): involved in, NAS PMID:29950492

Complexes and other annotated entities (1):
- C9orf72-SMCR8 complex: involved in, NAS PMID:29950492

Further genes annotated to more specific terms (25):
ADRA2A, ATP9A, CBARP, CCR2, CD300A, CD84, CDK5, CEACAM1, FCGR2B, FMR1, GNAI2, HLA-F, LGALS9, NCKAP1L, PRKN, RAB33B, RAB7A, RAP1A, RAP1B, RAP1BL, REST, SPI1, STXBP3, SYT4, VPS4B

GO term: negative regulation of exocytosis
Any process that stops, prevents, or reduces the frequency, rate or extent of exocytosis.
Identifier: GO:0045920
Synonyms: down regulation of exocytosis; down-regulation of exocytosis; downregulation of exocytosis
Parent terms: is a regulation of exocytosis; is a negative regulation of secretion by cell
Regulates: negatively regulates exocytosis
Child terms with annotated genes: negative regulation of regulated secretory pathway (20); negative regulation of constitutive secretory pathway (1); negative regulation of exosomal secretion (4)
